# De Sanctis-Cacchione syndrome

Organism: Caenorhabditis elegans
Source: Alliance of Genome Resources disease annotations
Evidence codes: IEA electronic annotation

A xeroderma pigmentosum characterized by xeroderma pigmentosum, short stature, intellectual disabilities, and progressive neurologic degeneration.

Associated genes (2):
- F53H4.6 (DNA repair and recombination protein RAD54-like): implicated via orthology, IEA based on ERCC6 (Hsa)
- csb-1 (DNA repair and recombination protein RAD54-like): implicated via orthology, IEA based on ERCC6 (Hsa)

Identifier: DOID:0112158
Synonyms: Desanctis-Cacchione Syndrome; xeroderma pigmentosum, mental deficiency, dwarfism, and gonadal hypoplasia; xeroderma pigmentosum with neurologic manifestation; xerodermic idiocy of de Sanctis and Cacchione
Parent terms: is a xeroderma pigmentosum; is a intellectual disability; is a hypogonadism; is a Dwarfism
